# Uranostaphyloschisis

Organism: Homo sapiens
Source: DisGeNET, all sources
Class: Congenital Abnormality

Score 0.3 or more (1):
SATB2

Score 0.1 to 0.3 (22):
- IRF6 (interferon regulatory factor 6)
- COL11A1 (collagen type XI alpha 1 chain)
- LRRC32 (leucine rich repeat containing 32)
- TGFBR2 (transforming growth factor beta receptor 2)
- CHN1 (chimerin 1)
- FGF14 (fibroblast growth factor 14)
- GNB1 (G protein subunit beta 1)
- MSX1 (msh homeobox 1)
- NFIA (nuclear factor I A)
- PAX6 (paired box 6)
- SLC2A1 (solute carrier family 2 member 1)
- TGFA (transforming growth factor alpha)
- WFS1 (wolframin ER transmembrane glycoprotein)
- TUBA1A (tubulin alpha 1a)
- NIPBL (NIPBL cohesin loading factor)
- GMNN (geminin DNA replication inhibitor)
- TMCO1 (transmembrane and coiled-coil domains 1)
- INPP5E (inositol polyphosphate-5-phosphatase E)
- NSD1 (nuclear receptor binding SET domain protein 1)
- SRD5A3 (steroid 5 alpha-reductase 3)
- PALB2 (partner and localizer of BRCA2)
- PGAP3 (post-GPI attachment to proteins phospholipase 3)

Score below 0.1, mostly text-mined (167):
FOXE1 TGFB3 TBX22 TBX1 NHLH1 TP63 GRHL3 CALML3 COL2A1 FGFR1 CSRP3 COTL1 BMP2 CDH1 CDKN1C FGFR2 MEIS2 PAX9 RPE65 UVRAG AXIN2 CKAP4 LEF1 CRISPLD2 MIR140
BMP4 COL11A2 DLX5 FGF10 FOXF2 GABRB3 GOLGB1 IGF2 MMP3 MN1 MTHFR NECTIN1 SOX9 SOX11 WNT1 TTF2 HAND2 NEDD4L GREM1 WNT10A OSR2 NAT1 NAT2 ABCA4 AGER
AHR BHMT RUNX2 RUNX1 CBS CDKN1B CYP1A2 DLX6 EDN1 EPHA4 EPHB2 EPHB3 STX2 EREG ETS1 F10 F13A1 FGD1 FOXC2 GAD1 GAS1 GLI1 GLI2 GSTM1 GSTT1
HOXA2 PRMT1 HSPA5 HTC2 JAG2 JARID2 SMAD2 SMAD3 SMAD7 MEOX2 MYF5 NT5E ROR2 PAX3 PDGFRB POU3F4 MOK RBP4 ROCK1 RPL5 RPS19 RYK SAG SC5D SNAI1
SOD1 SPP1 STAT3 MAP3K7 TBX3 TCF7L2 TCOF1 TGFB1 TIMP2 TNS1 TP53 NR2C2 TWIST1 TYMS KDM6A WNT9B SHOC2 IFT88 RBM10 SMC1A FGF16 ITM2A NCOR1 HDAC4 MAFB
WDR1 CIB1 SIX2 VAX1 FAF1 KIF3A CILK1 MMRN1 PDS5B PHF8 KAT6B RBFOX2 GTPBP4 FOXP1 CRNKL1 FBXW7 KIF21A CHD7 NXF3 NXF2 SLC2A9 ADAMTS9 SMOC1 ADAMTS20 CLPTM1L
DDX59 LRMDA LOXL3 CANT1 EVC2 SLC32A1 ZNF385B BRWD3 AMIGO2 KIF7 MIR106A MIR146A MIR133B MIR374A LINC01672 MIR4680 LOC102724560

UMLS: C2981150
